# IST-MES1

Organism: Homo sapiens
Source: Harmonizome dataset Sanger Dependency Map Cancer Cell Line Proteomics
Set type: cell line
Association: gene-cell line associations by differential expression of genes across cell lines
Measurement: protein expression by mass spectrometry

cell line derived from Mesothelioma Tumour (Cell Model Passports, SIDM00224)

Higher abundance (98):
D2HGDH, LAMTOR1, MSI2, RAPH1, SIPA1, LOC105376171, AFAP1, STAT3, CALB2, PLS3, ERVK-5, PAWR, UPF1, FKRP, PARVB, SCAMP4, HGH1, SMAD3, ARHGAP17, EPB41L5, CRYBG1, ATRAID, PAK4, ABI2, ATP6V0D2,
PABPC1L, SOD2, HGS, OGDH, ASPA, CAVIN2, ANXA8, SNTB2, EHD1, FERMT2, LTN1, UBXN6, GDAP2, SAR1A, DSTN, SLC4A2, NIT2, CYBRD1, NIPSNAP3A, WASF2, DCTD, DNM2, MSI1, RRAGC, MID1,
KIFC3, DUSP3, SMPD3, MYLK, PTK2, HLA-G, EXOSC3, PIR, PRKAR1B, ATP2C1, NYX, PRKCA, COLGALT1, ANK2, DPH2, EZR, NRP2, MAP1S, RAB5A, GNPDA1, LACTB, TNFAIP2, ELAC2, LAMTOR3, ALDH1A3,
SETD2, ACTR10, CCDC93, AGO2, ARL8B, PRPS1, SARM1, GLS, DNAJC13, ARR3, PGLS, HAGH, C8orf33, SPAG9, ECI2, VPS33A, EHD3, RAB11FIP5, LOC101929615, PDLIM2, ASAP1, ACOT9, ANXA3

Lower abundance (99):
NCOA1, UPF3B, ZCCHC3, DDX55, PATZ1, OASL, ACTG1P22, SCPEP1, UBAP2, ALDH6A1, ZFAND1, OSBPL9, BCL10, ARFIP2, LOC101927523, ERI1, SENP3, FIP1L1, FLYWCH2, THOC7, BAZ2A, TP53RK, ADH1B, RAB7B, XPR1,
GINS2, ARFGEF3, RAD51AP1, MBNL1, TMBIM6, MCCC1, FZD6, HK1, INPP5F, GTF2A1, URB1, SMG1, ATP8B1, DSC2, DECR1, DNTTIP1, LBR, THOC1, SLC25A40, INTS7, PEX19, RBMXL1, SDF2L1, TRMT1L, SHPK,
NBN, GMIP, SFXN1, POLB, TDRD5, RBM6, NTF3, ADGRE5, ANKRD27, ZZZ3, SLC2A1, RABEPK, CDCA7, PRKAR2A, RTN1, CIZ1, MRPS21, TLK2, ARMC9, ATP2B2, PPM1B, CHPF, CTU1, TMEM9, NUSAP1,
INTS4, KTI12, DOK3, ETS1, MBD1, NUBP1, POM121C, GLA, SELENBP1, VWA8, NES, SPEN, LAS1L, TOMM22, CWF19L1, RAP2B, KIF18A, NR4A2, GNG5, KSR1, HSD17B7, CYTL1, BIRC5, FAM174A

Link: https://cellmodelpassports.sanger.ac.uk/passports/SIDM00224
